GO term: establishment of endothelial intestinal barrier
Species: Gallus gallus
Database: Gene Ontology annotations
Description: The establishment of a barrier between endothelial cell layers of the intestine to exert specific and selective control over the passage of water and solutes, thus allowing formation and maintenance of compartments that differ in fluid and solute composition.
Identifier: GO:0090557
Parent terms: is a establishment of endothelial barrier
Aspect: biological process
Evidence codes: IBA biological aspect of ancestor; IEA electronic annotation

Genes annotated directly (6):
- A0A8V1AKK7: involved in, IBA
- A0A8V0Z084: involved in, IEA
- TJP2 (tight junction protein 2): involved in, IBA; IEA
- TJP3 (tight junction protein 3): involved in, IBA
- TJP1 (tight junction protein 1): involved in, IBA
- RAPGEF2 (Rap guanine nucleotide exchange factor 2): involved in, IEA
